Organism: Mus musculus
Source: Enrichr library MGI Mammalian Phenotype 2017
Set type: genes associated with a phenotype

Genes (10):
- Vcl (vinculin)
- Psen1 (presenilin 1)
- Kat2a (K(lysine) acetyltransferase 2A)
- Slc34a2 (solute carrier family 34 (sodium phosphate), member 2)
- Wnt3a (WNT family member 3A)
- Dnmt1 (DNA methyltransferase 1)
- Ripply2 (ripply transcriptional repressor 2)
- Ncstn (nicastrin)
- Mib1 (MIB E3 ubiquitin protein ligase 1)
- Fgfr1 (fibroblast growth factor receptor 1)

Set: MP:0001690 failure of somite differentiation
